Organism: Drosophila melanogaster
Source: FlyBase phenotype annotations (phenotypic class, or the anatomical structure affected)

Genes whose perturbation gives this phenotype (2):
- LanA (Laminin A): LanA<9-32> (embryonic stage) PMID:7781902
- shakB (shaking B): shakB<2> PMID:10079511; shakB<11> PMID:10079511

Phenotype: muscle cell of abdominal 3 ventral oblique muscle 4
Any muscle cell (FBbt:00005074) that is part of some abdominal 3 ventral oblique muscle 4 (FBbt:00058565).
Identifier: FBbt:00000750
Synonyms: A3 VO4 cell
Parent terms: is a muscle cell of ventral oblique muscle 4; part of abdominal 3 ventral oblique muscle 4
